oxidative stress resistance: decreased (paraquat)
Saccharomyces cerevisiae S288C, Saccharomyces Genome Database phenotype annotations

Parent terms: is a oxidative stress resistance: decreased

Genes whose perturbation gives this phenotype (489):
- YPL102C: null, competitive growth PMID:32658971
- MCD1: conditional, classical genetics, semi-permissive temperature (31°C), mildly sensitive to treatment with superoxide generating paraquat PMID:34897432
- VPS30: null, competitive growth PMID:32658971
- CHO2: null, competitive growth PMID:32658971
- HSE1: null, competitive growth PMID:32658971
- MGR2: null, competitive growth PMID:32658971
- YOR008C-A: null, competitive growth PMID:32658971
- STP22: null, homozygous diploid, systematic mutation set, moderate growth defect PMID:16729036; null, competitive growth PMID:32658971
- IKI3: null, competitive growth PMID:32658971
- TDA5: null, competitive growth PMID:32658971
- MCH5 (riboflavin transporter): null, competitive growth PMID:32658971
- RHO5: activation, classical genetics, slightly more sensitive than wt PMID:18216266
- VPS21: null, competitive growth PMID:32658971
- NGG1: null, competitive growth PMID:32658971
- RPS12: null, competitive growth PMID:32658971
- HIR2: null, competitive growth PMID:32658971
- YGR054W (translation initiation factor 2A): null, competitive growth PMID:32658971
- SAP155: null, competitive growth PMID:32658971
- DID4: null, competitive growth PMID:32658971
- YOL050C: null, competitive growth PMID:32658971
- SSN3: null, competitive growth PMID:32658971
- BEM1: null, systematic mutation set, fails to grow in 0.5 mM paraquat PMID:15641941
- YJL028W: null, competitive growth PMID:32658971
- TUP1: null, competitive growth PMID:32658971
- TRX2: null, competitive growth PMID:32658971
- IES2: null, competitive growth PMID:32658971
- PAN2: null, competitive growth PMID:32658971
- KEX1: null, competitive growth PMID:32658971
- YNL140C: null, competitive growth PMID:32658971
- VMA16 (H(+)-transporting V0 sector ATPase subunit c''): null, systematic mutation set, fails to grow in 0.5 mM paraquat PMID:15641941; null, homozygous diploid, systematic mutation set, moderate growth defect PMID:16729036
- POM34: null, competitive growth PMID:32658971
- GRR1: null, systematic mutation set, decreased growth in 0.5 mM paraquat PMID:15641941
- LST7: null, competitive growth PMID:32658971
- ILV6 (acetolactate synthase regulatory subunit): null, competitive growth PMID:32658971
- SSZ1 (ribosome-associated complex protein SSZ1): null, competitive growth PMID:32658971
- TCM62: null, competitive growth PMID:32658971
- HDA3: null, competitive growth PMID:32658971
- YNL203C: null, competitive growth PMID:32658971
- ADH1: null, systematic mutation set, decreased growth in 0.5 mM paraquat PMID:15641941
- SGF11: null, competitive growth PMID:32658971
- GPH1: null, competitive growth PMID:32658971
- CCC2: null, competitive growth PMID:32658971
- POL32: null, competitive growth PMID:32658971
- APJ1: null, competitive growth PMID:32658971
- SNF8: null, homozygous diploid, systematic mutation set, moderate growth defect PMID:16729036; null, competitive growth PMID:32658971
- BMH1: null, competitive growth PMID:32658971
- YNR005C: null, competitive growth PMID:32658971
- VMA6: null, homozygous diploid, systematic mutation set, strong growth defect PMID:16729036
- CBF1: null, competitive growth PMID:32658971
- YPT7: null, competitive growth PMID:32658971
- SAS2: null, competitive growth PMID:32658971
- EMC4: null, competitive growth PMID:32658971
- GTR1: null, competitive growth PMID:32658971
- HEL2: null, competitive growth PMID:32658971
- UPC2: null, competitive growth PMID:32658971
- YMR007W: null, competitive growth PMID:32658971
- FRA1: null, competitive growth PMID:32658971
- VMS1: null, competitive growth PMID:32658971
- LEM3: null, competitive growth PMID:32658971
- YPR123C: null, homozygous diploid, systematic mutation set, strong growth defect PMID:16729036; null, competitive growth PMID:32658971
- PSP2: null, competitive growth PMID:32658971
- PCL6: null, competitive growth PMID:32658971
- TKL1: null, competitive growth PMID:32658971
- SAS4: null, competitive growth PMID:32658971
- CYB5 (Cyb5p): null, competitive growth PMID:32658971
- VPS8: null, competitive growth PMID:32658971
- SLM4: null, competitive growth PMID:32658971
- SWH1: null, competitive growth PMID:32658971
- RIM21: null, competitive growth PMID:32658971
- OPI7: null, competitive growth PMID:32658971
- RTS1: null, competitive growth PMID:32658971
- NPL6: null, systematic mutation set, decreased growth in 0.5 mM paraquat PMID:15641941
- ENT4: null, competitive growth PMID:32658971
- HXK2 (hexokinase 2): null, competitive growth PMID:32658971
- MSI1: null, competitive growth PMID:32658971
- SUM1: null, competitive growth PMID:32658971
- GRX2: null, classical genetics, elevated temperature (37°C) PMID:19166312
- CTA1: null, classical genetics PMID:23167605; null, competitive growth PMID:32658971
- SOD2: null, systematic mutation set, fails to grow in 0.5 mM paraquat PMID:15641941; null, homozygous diploid, systematic mutation set, moderate growth defect PMID:16729036; null, classical genetics, caloric restriction by glucose reduction (0.05%), sensitivity to superoxide generating paraquat is further enhanced by dietary restriction PMID:23837470; 1 more
- YPR059C: null, competitive growth PMID:32658971
- AIM32: null, competitive growth PMID:32658971
- YLR236C: null, competitive growth PMID:32658971
- GIS3: null, competitive growth PMID:32658971
- VPS16: null, homozygous diploid, systematic mutation set, strong growth defect PMID:16729036
- RAD50: null, competitive growth PMID:32658971
- SVF1: null, competitive growth PMID:32658971
- SRN2: null, competitive growth PMID:32658971
- OPI11: null, competitive growth PMID:32658971
- YNL235C: null, competitive growth PMID:32658971
- CYK3: null, competitive growth PMID:32658971
- BRE5: null, competitive growth PMID:32658971
- VPS4: null, competitive growth PMID:32658971
- VPS1: null, systematic mutation set, decreased growth in 0.5 mM paraquat PMID:15641941; null, competitive growth PMID:32658971
- MAC1: null, systematic mutation set, fails to grow in 0.5 mM paraquat PMID:15641941; null, homozygous diploid, systematic mutation set, moderate growth defect PMID:16729036
- SKN7: null, classical genetics PMID:27838435; null, competitive growth PMID:32658971
- NEM1: null, competitive growth PMID:32658971
- VAM6 (Vam6p): null, competitive growth PMID:32658971
- TPS1: null, competitive growth PMID:32658971
- POS5: null, systematic mutation set, fails to grow in 0.5 mM paraquat PMID:15641941
- YBR099C: null, competitive growth PMID:32658971
- CTF18: null, competitive growth PMID:32658971
- TCA17: null, competitive growth PMID:32658971
- MDM20 (Mdm20p): null, competitive growth PMID:32658971
- PEP4: null, competitive growth PMID:32658971
- PBP1 (Pbp1p): null, competitive growth PMID:32658971
- APL6: null, competitive growth PMID:32658971
- BIO3: null, competitive growth PMID:32658971
- MTC4: null, classical genetics PMID:23167605; null, competitive growth PMID:32658971
- RPE1: null, competitive growth PMID:32658971
- VHS1: null, competitive growth PMID:32658971
- SNX3: null, competitive growth PMID:32658971
- APM3: null, competitive growth PMID:32658971
- YBT1 (bile acid-transporting ATPase YBT1): null, competitive growth PMID:32658971
- POP2: null, competitive growth PMID:32658971
- MFA1: null, competitive growth PMID:32658971
- SNX4: null, competitive growth PMID:32658971
- YER084W: null, competitive growth PMID:32658971
- BSD2: null, competitive growth PMID:32658971
- ESL2: null, competitive growth PMID:32658971
- MTC6: null, competitive growth PMID:32658971
- SDD1: null, competitive growth PMID:32658971
- SKI3: null, competitive growth PMID:32658971
- YPT52: null, competitive growth PMID:32658971
- GEF1: null, competitive growth PMID:32658971
- YPL077C: null, competitive growth PMID:32658971
- HSP78 (chaperone ATPase HSP78): null, competitive growth PMID:32658971
- YGK1: null, competitive growth PMID:32658971
- CSR2: null, classical genetics, increased sensitivity lost after growth for 72 hours, therefore the adaptive response is intact PMID:16336970
- YBL065W: null, competitive growth PMID:32658971
- ADO1: null, competitive growth PMID:32658971
- PGD1: null, systematic mutation set, decreased growth in 0.5 mM paraquat PMID:15641941
- GYP1: null, competitive growth PMID:32658971
- YLR169W: null, competitive growth PMID:32658971
- SGF29: null, competitive growth PMID:32658971
- VMA5: null, systematic mutation set, fails to grow in 0.5 mM paraquat PMID:15641941
- PTC3: null, competitive growth PMID:32658971
- DOA4: null, homozygous diploid, systematic mutation set, moderate growth defect PMID:16729036; null, competitive growth PMID:32658971
- BNA2: null, competitive growth PMID:32658971
- SEF1: null, competitive growth PMID:32658971
- UCC1: null, competitive growth PMID:32658971
- CHL4: null, competitive growth PMID:32658971
- MON2: null, competitive growth PMID:32658971
- NRP1 (Nrp1p): null, competitive growth PMID:32658971
- SLC1: null, competitive growth PMID:32658971
- MTC2: null, competitive growth PMID:32658971
- RPL14A: null, competitive growth PMID:32658971
- FAB1 (1-phosphatidylinositol-3-phosphate 5-kinase): null, competitive growth PMID:32658971
- OCA2: null, competitive growth PMID:32658971
- YBR287W: null, competitive growth PMID:32658971
- SGT2: null, competitive growth PMID:32658971
- YNL171C: null, competitive growth PMID:32658971
- HUA1: null, competitive growth PMID:32658971
- MRS4: null, competitive growth PMID:32658971
- VMA2: null, systematic mutation set, fails to grow in 0.5 mM paraquat PMID:15641941
- BRO1: null, homozygous diploid, systematic mutation set, moderate growth defect PMID:16729036; null, competitive growth PMID:32658971
- RPS8A: null, competitive growth PMID:32658971
- SSP2: null, competitive growth PMID:32658971
- GAL11: null, systematic mutation set, decreased growth in 0.5 mM paraquat PMID:15641941
- YOR072W: null, homozygous diploid, systematic mutation set, strong growth defect PMID:16729036; null, competitive growth PMID:32658971
- RPS16A: null, competitive growth PMID:32658971
- HOF1: null, competitive growth PMID:32658971
- PMR1: null, systematic mutation set, decreased growth in 0.5 mM paraquat PMID:15641941
- PRO1 (glutamate 5-kinase): null, systematic mutation set, decreased growth in 0.5 mM paraquat PMID:15641941
- CCZ1: null, competitive growth PMID:32658971
- YLR225C: null, competitive growth PMID:32658971
- YCL046W: null, competitive growth PMID:32658971
- MAY24: null, competitive growth PMID:32658971
- ELP3: null, competitive growth PMID:32658971
- LMO1: null, competitive growth PMID:32658971
- TSA1: null, homozygous diploid, systematic mutation set, moderate growth defect PMID:16729036
- LST4: null, competitive growth PMID:32658971
- SLA1: null, systematic mutation set, decreased growth in 0.5 mM paraquat PMID:15641941
- PAN3: null, competitive growth PMID:32658971
- SIR3: null, competitive growth PMID:32658971
- PRB1: null, competitive growth PMID:32658971
- EMC3: null, competitive growth PMID:32658971
- EMC5: null, competitive growth PMID:32658971
- BRR1: null, competitive growth PMID:32658971
- VPS24: null, competitive growth PMID:32658971
- HIR1: null, competitive growth PMID:32658971
- BTT1 (CCR4-NOT core subunit BTT1): null, competitive growth PMID:32658971
- XRS2: null, competitive growth PMID:32658971
- YDL009C: null, competitive growth PMID:32658971
- PSD2: null, competitive growth PMID:32658971
- ATX1: null, competitive growth PMID:32658971
- CYS4: null, systematic mutation set, decreased growth in 0.5 mM paraquat PMID:15641941
- VPS25: null, homozygous diploid, systematic mutation set, moderate growth defect PMID:16729036
- YBP1: null, competitive growth PMID:32658971
- PPQ1: null, competitive growth PMID:32658971
- SRX1: null, competitive growth PMID:32658971
- RPP1A: null, competitive growth PMID:32658971
- SWC3: null, competitive growth PMID:32658971
- VPS36 (ESCRT-II subunit protein VPS36): null, homozygous diploid, systematic mutation set, moderate growth defect PMID:16729036; null, competitive growth PMID:32658971
- VMA3: null, systematic mutation set, decreased growth in 0.5 mM paraquat PMID:15641941; null, homozygous diploid, systematic mutation set, moderate growth defect PMID:16729036
- RIM20: null, competitive growth PMID:32658971
- VPS60: null, competitive growth PMID:32658971
- YGR122W: null, competitive growth PMID:32658971
- RMD5 (ubiquitin-protein ligase RMD5): null, competitive growth PMID:32658971
- RGP1: null, competitive growth PMID:32658971
- SWR1: null, competitive growth PMID:32658971
- CTR1 (high-affinity Cu transporter CTR1): null, systematic mutation set, fails to grow in 0.5 mM paraquat PMID:15641941; null, homozygous diploid, systematic mutation set, strong growth defect PMID:16729036; null, competitive growth PMID:32658971
- MUD1: null, competitive growth PMID:32658971
- MIG1: null, competitive growth PMID:32658971
- UME6: null, competitive growth PMID:32658971
- ARO4: null, competitive growth PMID:32658971
- UBR2 (putative ubiquitin-protein ligase UBR2): null, classical genetics PMID:23167605
- OCA4: null, competitive growth PMID:32658971
- CRZ1 (DNA-binding transcription factor CRZ1): null, competitive growth PMID:32658971
- VPS9 (guanine nucleotide exchange factor VPS9): null, competitive growth PMID:32658971
- MPC3: null, competitive growth PMID:32658971
- RAD27: null, systematic mutation set, decreased growth in 0.5 mM paraquat PMID:15641941; null, competitive growth PMID:32658971
- TLG2: null, competitive growth PMID:32658971
- DCR2: null, competitive growth PMID:32658971
- DIN7: null, competitive growth PMID:32658971
- JIP4: null, competitive growth PMID:32658971
- YME2: null, competitive growth PMID:32658971
- DFG5: null, competitive growth PMID:32658971
- SIR1: null, competitive growth PMID:32658971
- CSR1: null, competitive growth PMID:32658971
- VPS28: null, homozygous diploid, systematic mutation set, moderate growth defect PMID:16729036
- IZH2: null, competitive growth PMID:32658971
- RHB1: null, competitive growth PMID:32658971
- SOK2: null, competitive growth PMID:32658971
- SGF73: null, competitive growth PMID:32658971
- MTC7: null, competitive growth PMID:32658971
- DLT1 (Dlt1p): null, competitive growth PMID:32658971
- SET2: null, competitive growth PMID:32658971
- THP2: null, competitive growth PMID:32658971
- RIM15: null, competitive growth PMID:32658971
- NCL1: null, competitive growth PMID:32658971
- SKO1: null, competitive growth PMID:32658971
- MON1: null, competitive growth PMID:32658971
- ELP4: null, classical genetics PMID:23167605; null, competitive growth PMID:32658971
- CYC8: null, systematic mutation set, fails to grow in 0.5 mM paraquat PMID:15641941
- YMR057C: null, competitive growth PMID:32658971
- YBR174C: null, competitive growth PMID:32658971
- POF1: null, competitive growth PMID:32658971
- MRN1: null, competitive growth PMID:32658971
- UBP6: null, competitive growth PMID:32658971
- ECM15: null, competitive growth PMID:32658971
- RNR1: null, systematic mutation set, decreased growth in 0.5 mM paraquat PMID:15641941
- DNM1: null, competitive growth PMID:32658971
- TEF4: null, competitive growth PMID:32658971
- DPL1: null, competitive growth PMID:32658971
- GND1: null, systematic mutation set, decreased growth in 0.5 mM paraquat PMID:15641941
- COG7: null, competitive growth PMID:32658971
- MRPL35: null, competitive growth PMID:32658971
- ECO1: conditional, classical genetics, semi-permissive temperature (33°C), severely compromised growth after treatment with superoxide-generating paraquat PMID:34897432
- SSN8: null, competitive growth PMID:32658971
- PEP12: null, systematic mutation set, decreased growth in 0.5 mM paraquat PMID:15641941; null, competitive growth PMID:32658971
- VMA10 (H(+)-transporting V1 sector ATPase subunit G): null, systematic mutation set, decreased growth in 0.5 mM paraquat PMID:15641941
- YGL214W: null, competitive growth PMID:32658971
- DOG1: null, competitive growth PMID:32658971
- SSP1: null, competitive growth PMID:32658971
- VMA7 (H(+)-transporting V1 sector ATPase subunit F): null, systematic mutation set, decreased growth in 0.5 mM paraquat PMID:15641941
- VPS41: null, competitive growth PMID:32658971
- FRE1: null, competitive growth PMID:32658971
- PAM17: null, homozygous diploid, systematic mutation set, moderate growth defect PMID:16729036
- EAF1: null, homozygous diploid, systematic mutation set, moderate growth defect PMID:16729036
- HST1: null, competitive growth PMID:32658971
- OPT2: null, competitive growth PMID:32658971
- SIN4: null, systematic mutation set, decreased growth in 0.5 mM paraquat PMID:15641941
- PSG1: null, competitive growth PMID:32658971
- VMA1: null, systematic mutation set, decreased growth in 0.5 mM paraquat PMID:15641941; null, homozygous diploid, systematic mutation set, moderate growth defect PMID:16729036
- GAS5: null, competitive growth PMID:32658971
- VAC14: null, competitive growth PMID:32658971
- PBI2: null, competitive growth PMID:32658971
- GET1: null, systematic mutation set, decreased growth in 0.5 mM paraquat PMID:15641941; null, competitive growth PMID:32658971
- ARC18: null, competitive growth PMID:32658971
- RPL9B: null, competitive growth PMID:32658971
- MIC27: null, competitive growth PMID:32658971
- GLC8: null, competitive growth PMID:32658971
- SOD1: null, classical genetics PMID:8910528; null, systematic mutation set, fails to grow in 0.5 mM paraquat PMID:15641941
- TRS65 (Trs65p): null, competitive growth PMID:32658971
- RIM101: null, competitive growth PMID:32658971
- IXR1: null, competitive growth PMID:32658971
- VPS61: null, competitive growth PMID:32658971
- VPS54: null, competitive growth PMID:32658971
- YOR331C: null, homozygous diploid, systematic mutation set, strong growth defect PMID:16729036
- BUL1: null, competitive growth PMID:32658971
- VTA1: null, competitive growth PMID:32658971
- VAM10: null, competitive growth PMID:32658971
- VPS64: null, competitive growth PMID:32658971
- SMF3: null, competitive growth PMID:32658971
- DPC25: null, competitive growth PMID:32658971
- YNL324W: null, competitive growth PMID:32658971
- YPT31: null, competitive growth PMID:32658971
- DAP1 (Dap1p): null, competitive growth PMID:32658971
- REG1: null, homozygous diploid, systematic mutation set, moderate growth defect PMID:16729036
- RER1: null, competitive growth PMID:32658971
- RFM1: null, competitive growth PMID:32658971
- CCH1: null, competitive growth PMID:32658971
- NBP2: null, competitive growth PMID:32658971
- MDY2: null, competitive growth PMID:32658971
- RRT1: null, competitive growth PMID:32658971
- SIR4: null, competitive growth PMID:32658971
- YOL035C: null, competitive growth PMID:32658971
- SMF2: null, competitive growth PMID:32658971
- TPD3 (protein phosphatase 2A structural subunit TPD3): null, systematic mutation set, decreased growth in 0.5 mM paraquat PMID:15641941
- STE14: null, competitive growth PMID:32658971
- HYR1: null, competitive growth PMID:32658971
- PTH2: null, competitive growth PMID:32658971
- SPO14: null, competitive growth PMID:32658971
- LGE1: null, competitive growth PMID:32658971
- YGR017W: null, competitive growth PMID:32658971
- SIZ1: null, competitive growth PMID:32658971
- VPS20: null, homozygous diploid, systematic mutation set, moderate growth defect PMID:16729036; null, competitive growth PMID:32658971
- YPR197C: null, competitive growth PMID:32658971
- YCL007C: null, systematic mutation set, fails to grow in 0.5 mM paraquat PMID:15641941; null, homozygous diploid, systematic mutation set, moderate growth defect PMID:16729036
- BCK1 (mitogen-activated protein kinase kinase kinase BCK1): null, competitive growth PMID:32658971
- ECM7: null, competitive growth PMID:32658971
- PEX3: null, competitive growth PMID:32658971
- UTH1: null, competitive growth PMID:32658971
- GRX3: null, competitive growth PMID:32658971
- YCF1 (ATP-binding cassette glutathione S-conjugate transporter YCF1): null, competitive growth PMID:32658971
- GIS4: null, competitive growth PMID:32658971
- ERG3: null, competitive growth PMID:32658971
- SAT4: null, competitive growth PMID:32658971
- COG5: null, competitive growth PMID:32658971
- YNL319W: null, competitive growth PMID:32658971
- VAM7: null, competitive growth PMID:32658971
- GAG1: null, competitive growth PMID:32658971
- VAM3: null, competitive growth PMID:32658971
- YLR278C: null, competitive growth PMID:32658971
- OPI8: null, competitive growth PMID:32658971
- VPS3: null, competitive growth PMID:32658971
- ASC1: null, competitive growth PMID:32658971
- PHO80: null, competitive growth PMID:32658971
- CNB1: null, competitive growth PMID:32658971
- CDC48: reduction of function, classical genetics PMID:16234241
- VMA8: null, systematic mutation set, fails to grow in 0.5 mM paraquat PMID:15641941; null, homozygous diploid, systematic mutation set, moderate growth defect PMID:16729036
- VPS33: null, systematic mutation set, fails to grow in 0.5 mM paraquat PMID:15641941
- GET2 (GET complex subunit GET2): null, competitive growth PMID:32658971
- RPS7A (40S ribosomal protein eS7 RPS7A): null, competitive growth PMID:32658971
- ISU1: null, competitive growth PMID:32658971
- YAF9: null, competitive growth PMID:32658971
- PDR8: null, competitive growth PMID:32658971
- ATG18: null, competitive growth PMID:32658971
- HTZ1: null, competitive growth PMID:32658971
- RPL8A: null, competitive growth PMID:32658971
- BUD16: null, competitive growth PMID:32658971
- MVB12: null, competitive growth PMID:32658971
- VMA11: null, systematic mutation set, decreased growth in 0.5 mM paraquat PMID:15641941; null, homozygous diploid, systematic mutation set, strong growth defect PMID:16729036
- VMA13 (H(+)-transporting V1 sector ATPase subunit H): null, systematic mutation set, decreased growth in 0.5 mM paraquat PMID:15641941; null, homozygous diploid, systematic mutation set, moderate growth defect PMID:16729036
- TRE1 (Tre1p): null, competitive growth PMID:32658971
- APQ12: null, competitive growth PMID:32658971
- GPR1: null, classical genetics PMID:23167605
- ATG36: null, competitive growth PMID:32658971
- DEG1: null, systematic mutation set, decreased growth in 0.5 mM paraquat PMID:15641941; null, competitive growth PMID:32658971
- OCA6: null, competitive growth PMID:32658971
- MLF3: null, competitive growth PMID:32658971
- ELF1: null, competitive growth PMID:32658971
- MSH6: null, competitive growth PMID:32658971
- VPS72: null, competitive growth PMID:32658971
- GET3: null, competitive growth PMID:32658971
- YMR326C: null, competitive growth PMID:32658971
- CHS5: null, competitive growth PMID:32658971
- FAR11: null, competitive growth PMID:32658971
- TOP1: null, competitive growth PMID:32658971
- RTT106: null, competitive growth PMID:32658971
- NTC20: null, competitive growth PMID:32658971
- FCY2: null, competitive growth PMID:32658971
- YDR455C: null, competitive growth PMID:32658971
- YDR271C: null, competitive growth PMID:32658971
- CCR4: null, competitive growth PMID:32658971
- EMC6: null, competitive growth PMID:32658971
- CDC50: null, competitive growth PMID:32658971
- SAM37: null, competitive growth PMID:32658971
- NMA1: null, competitive growth PMID:32658971
- FIG4: null, competitive growth PMID:32658971
- RVS167 (amphiphysin): null, homozygous diploid, systematic mutation set, moderate growth defect PMID:16729036; null, competitive growth PMID:32658971
- EMC1 (Emc1p): null, competitive growth PMID:32658971
- VPS71: null, competitive growth PMID:32658971
- CTT1 (catalase T): null, classical genetics PMID:23167605
- INP51: null, classical genetics PMID:23167605
- SIR2: null, competitive growth PMID:32658971
- YLL047W: null, competitive growth PMID:32658971
- VPS53: null, competitive growth PMID:32658971
- CSF1: null, competitive growth PMID:32658971
- VTS1: null, competitive growth PMID:32658971
- TCO89 (Tco89p): null, competitive growth PMID:32658971
- PDX3: null, competitive growth PMID:32658971
- YKL063C: null, competitive growth PMID:32658971
- NEW1: null, competitive growth PMID:32658971
- ANS1: null, competitive growth PMID:32658971
- SNF7: null, homozygous diploid, systematic mutation set, moderate growth defect PMID:16729036; null, competitive growth PMID:32658971
- VPS35: null, competitive growth PMID:32658971
- YBL081W: null, competitive growth PMID:32658971
- GTR2: null, competitive growth PMID:32658971
- TGL3: null, competitive growth PMID:32658971
- YKL118W: null, homozygous diploid, systematic mutation set, moderate growth defect PMID:16729036
- RAD51: null, classical genetics PMID:27838435
- HOG1: null, classical genetics, sensitive to oxidative stress induced by paraquat PMID:15341652
- SWC5: null, competitive growth PMID:32658971
- DIP5: null, competitive growth PMID:32658971
- NPT1: null, homozygous diploid, systematic mutation set, strong growth defect PMID:16729036; null, competitive growth PMID:32658971
- NAP1: null, competitive growth PMID:32658971
- ELP2: null, competitive growth PMID:32658971
- HDA1: null, competitive growth PMID:32658971
- MET18: null, systematic mutation set, decreased growth in 0.5 mM paraquat PMID:15641941; null, competitive growth PMID:32658971
- RAD7: null, competitive growth PMID:32658971
- FYV7: null, competitive growth PMID:32658971
- RPB4: null, systematic mutation set, fails to grow in 0.5 mM paraquat PMID:15641941
- STB5: null, competitive growth PMID:32658971
- APS3: null, competitive growth PMID:32658971
- SGE1 (Sge1p): null, competitive growth PMID:32658971
- RIM9 (Rim9p): null, competitive growth PMID:32658971
- MFT1: null, competitive growth PMID:32658971
- VPS27: null, competitive growth PMID:32658971
- YJR087W: null, competitive growth PMID:32658971
- SAC6: null, competitive growth PMID:32658971
- SFL1: null, competitive growth PMID:32658971
- GCR2 (Gcr2p): null, competitive growth PMID:32658971
- COA1: null, competitive growth PMID:32658971
- PRS4: null, competitive growth PMID:32658971
- IMP21: null, homozygous diploid, systematic mutation set, moderate growth defect PMID:16729036
- PEP7: null, competitive growth PMID:32658971
- IRC21: null, competitive growth PMID:32658971
- HPC2: null, competitive growth PMID:32658971
- YAR1 (Yar1p): null, competitive growth PMID:32658971
- CAN1: null, competitive growth PMID:32658971
- PEX22: null, competitive growth PMID:32658971
- SWI6 (transcriptional regulator SWI6): null, competitive growth PMID:32658971
- SPT4 (transcription elongation factor SPT4): null, systematic mutation set, decreased growth in 0.5 mM paraquat PMID:15641941; null, classical genetics PMID:23167605; null, competitive growth PMID:32658971
- VPS38: null, competitive growth PMID:32658971
- CUB1: null, competitive growth PMID:32658971
- ELP6: null, competitive growth PMID:32658971
- ROT2: null, competitive growth PMID:32658971
- YMR031W-A: null, competitive growth PMID:32658971
- ZWF1: null, competitive growth PMID:32658971
- YDR442W: null, competitive growth PMID:32658971
- BCH2: null, competitive growth PMID:32658971
- GCN5: null, competitive growth PMID:32658971
- RAI1: null, competitive growth PMID:32658971
- TAL1: null, competitive growth PMID:32658971
- LAA2: null, competitive growth PMID:32658971
- DDE1: null, competitive growth PMID:32658971
- GAS1 (1,3-beta-glucanosyltransferase GAS1): null, competitive growth PMID:32658971
- RAM1: null, competitive growth PMID:32658971
- VMA4: null, systematic mutation set, fails to grow in 0.5 mM paraquat PMID:15641941
- APD1: null, competitive growth PMID:32658971
- YDR048C: null, competitive growth PMID:32658971
- CQD2 (Cqd2p): null, competitive growth PMID:32658971
- GSF2: null, competitive growth PMID:32658971
- YAP1: null, classical genetics PMID:27838435; null, competitive growth PMID:32658971
- YFH1: null, classical genetics PMID:15130665
- PIB2: null, competitive growth PMID:32658971
- POL4: null, competitive growth PMID:32658971
- SAC7: null, competitive growth PMID:32658971
- VMA22 (Vma22p): null, systematic mutation set, decreased growth in 0.5 mM paraquat PMID:15641941; null, homozygous diploid, systematic mutation set, moderate growth defect PMID:16729036
- YMR099C (glucose-6-phosphate 1-epimerase): null, competitive growth PMID:32658971
- RMD8: null, systematic mutation set, decreased growth in 0.5 mM paraquat PMID:15641941
- RTC1: null, competitive growth PMID:32658971
- TED1: null, competitive growth PMID:32658971
- SAS5: null, competitive growth PMID:32658971
- IPK1: null, competitive growth PMID:32658971
- COG6: null, competitive growth PMID:32658971
- NMD2: null, competitive growth PMID:32658971
- DOA1: null, competitive growth PMID:32658971
- LIA1 (deoxyhypusine monooxygenase): null, competitive growth PMID:32658971
- ENV9: null, competitive growth PMID:32658971
- PEP1 (type I sorting receptor): null, competitive growth PMID:32658971
- GDT1: null, competitive growth PMID:32658971
- APL5: null, competitive growth PMID:32658971
- ERV46: null, competitive growth PMID:32658971
- RIM13: null, competitive growth PMID:32658971
- GET4 (protein GET4): null, competitive growth PMID:32658971
- OCA1: null, competitive growth PMID:32658971
- VMA21: null, systematic mutation set, decreased growth in 0.5 mM paraquat PMID:15641941; null, homozygous diploid, systematic mutation set, moderate growth defect PMID:16729036; null, competitive growth PMID:32658971
- VPH2 (Vph2p): null, homozygous diploid, systematic mutation set, moderate growth defect PMID:16729036
- YJL120W: null, competitive growth PMID:32658971
- NHX1: null, competitive growth PMID:32658971
- LDB19: null, competitive growth PMID:32658971
- ISW2: null, competitive growth PMID:32658971
- PER1: null, systematic mutation set, decreased growth in 0.5 mM paraquat PMID:15641941
- ALD5: null, homozygous diploid, systematic mutation set, moderate growth defect PMID:16729036; null, competitive growth PMID:32658971
- SIS2: null, classical genetics PMID:23167605
- SIW14: null, competitive growth PMID:32658971
- RTC2: null, competitive growth PMID:32658971
- PAR32: null, competitive growth PMID:32658971
- CTK1: null, systematic mutation set, decreased growth in 0.5 mM paraquat PMID:15641941
- RPL20A: null, competitive growth PMID:32658971
- RCY1: null, competitive growth PMID:32658971
- CCS1 (copper chaperone CCS1): null, systematic mutation set, fails to grow in 0.5 mM paraquat PMID:15641941; null, competitive growth PMID:32658971
- REC104 (Rec104p): null, competitive growth PMID:32658971
- PDR5: null, competitive growth PMID:32658971
- PHO86: null, systematic mutation set, decreased growth in 0.5 mM paraquat PMID:15641941
- IRS4: null, competitive growth PMID:32658971
- RPL37A: null, competitive growth PMID:32658971
